Organism: Homo sapiens
Source: Enrichr library Rare Diseases AutoRIF ARCHS4 Predictions
Set type: genes associated with a disease
Resource: https://amp.pharm.mssm.edu/geneshot/

Genes (200):
HCFC1, CHMP4B, DCAF15, NUP153, ANO6, STRN4, XAB2, DAG1, WDR1, PRPF19, PACSIN2, ABCC1, PRKCSH, RCC2, CDC42BPB, CLPTM1, CYFIP1, GPR107, ISY1-RAB43, ADAR, PATL1, ACTN4, FUS, CMTR1, NOMO1,
PTPN11, PKM, PLCB3, NCAPD2, CCAR2, NOP9, GTF3C1, NDST1, AP3D1, RAB5C, FLII, APH1A, CHPF2, MLEC, TPX2, TRIP12, ERF, U2AF2, DDX42, PSMD3, TRIM28, MAFG, NACC1, BLTP2, TRAPPC10,
POM121, FBXL19, HUWE1, GLYR1, LMNB2, LMNB1, RAD23B, EIF4H, CPSF7, ZDHHC5, PHRF1, TAOK2, SLC39A7, ACTN1, TPM4, LASP1, HDLBP, UBE2Z, ILF3, FSCN1, SCAF1, SEC61A1, SMG5, SLC4A2, RAPGEF1,
UBE2E1, YBX1, VIM, MGAT1, SENP3, CNOT3, CNOT1, UBA1, GALNT2, ATXN2L, SP1, EIF3B, ANKRD52, VCP, CHD4, KDM3B, MYH9, DENND5A, UBQLN1, HNRNPA3, PLEKHM2, TCF3, SLC7A1, IPO7, HDGF,
DVL3, SEPTIN9, SUPT6H, PBX2, NELFB, CCDC71, NUCB1, LARP1, TFE3, LRRC59, GNA12, BAG6, GNAI2, SDF4, HNRNPUL2, CARM1, HNRNPUL1, TMEM63B, NFE2L1, SREBF2, INTS1, SURF4, NUP205, FLNA, CERS2,
SRRT, CHERP, DHX37, HIRA, KDM5C, SART1, ARHGEF2, TPD52L2, SBF1, GNB1, KIFC1, HNRNPUL2-BSCL2, PIP5K1A, ZFP91, SPINDOC, MAPKAP1, CLIC4, SSRP1, YKT6, PTBP1, USP5, UBTF, PPIF, IGF2R, HTT,
INPPL1, GANAB, KPNB1, MAPKAPK2, POLR2A, ARHGEF11, CTNNA1, ETF1, PES1, UPF1, TNIP1, NOTCH2, ACIN1, CALR, DLST, INCENP, ZC3H7B, NCOR2, TLN1, TRAF7, ATXN7L3, SELENON, RAB35, KLF16, SZRD1,
MYO9B, EIF4G1, PRRC2A, FUBP3, ACTR2, TRRAP, HNRNPU, MOGS, GCN1, TTYH3, HNRNPL, P4HB, GATAD2A, KHSRP, FAM168B, AKT1, TAF15, SMARCD1, DHX38, CTDSP2, PRPF8, EEF2, B4GALT5, ABL1, LAMP1

Gene list: Ependymoblastoma
